Organism: Homo sapiens
Source: miEAA, miRTarBase mature

microRNAs (37):
hsa-miR-1302 hsa-miR-125a-3p hsa-miR-2115-5p hsa-miR-150-5p hsa-miR-615-3p hsa-miR-149-5p hsa-miR-6734-5p hsa-miR-1296-3p hsa-miR-181d-5p hsa-miR-4710 hsa-miR-6857-5p hsa-miR-1914-3p hsa-miR-361-3p hsa-miR-4271 hsa-miR-330-5p hsa-miR-4645-3p hsa-miR-181b-5p hsa-miR-6783-5p hsa-miR-9500 hsa-miR-3184-5p hsa-miR-3202 hsa-miR-6077 hsa-miR-4450 hsa-miR-6780b-5p hsa-miR-6738-5p
hsa-miR-4747-5p hsa-miR-6779-5p hsa-miR-181c-5p hsa-miR-4725-3p hsa-miR-491-5p hsa-miR-5194 hsa-miR-194-3p hsa-miR-7515 hsa-miR-5196-5p hsa-miR-423-5p hsa-miR-181a-5p hsa-miR-4298

microRNA set: ARRB2
